# Enterochromaffin cells, Small intestine

Organism: Mus musculus
Source: singleCellBase
Tissue: Small intestine

Markers, PMID 29144463 (2):
- Afp (alpha fetoprotein)
- Reg4 (regenerating islet-derived family, member 4)

Papers: A single-cell survey of the small intestinal epithelium
